Organism: Homo sapiens
Source: Harmonizome dataset COSMIC Cell Line Gene CNV Profiles
Set type: cell line
Association: gene-cell line associations by copy number variation of gene across cell lines
Measurement: copy number variation by microarray

High copy number (74):
CDCA8, YRDC, SF3A3, C1orf122, EPHA10, ZC3H12A, GNL2, DNALI1, AIRIM, MEAF6, RSPO1, MIR4255, MANEAL, MIR5581, SOX11, ASAP2, MTF1, INPP5B, POU3F1, UTP11, FHL3, MIR4261, MIR3659, SNIP1, RRM2,
SNORA80B, ODC1, HPCAL1, RRAGC, HS1BP3, MYCBP, NDUFS5, GJA9, AKIRIN1, GJA9-MYCBP, RHBDL2, MIR30C1, MIR30E, SLFNL1, SLFNL1-AS1, RIMS3, MACF1, KCNQ4, CITED4, NFYC, SCMH1, CTPS1, ZFP69, SNORA55, ZFP69B,
ZNF684, PPIEL, EXO5, PABPC4, SMAP2, HEYL, COL9A2, PPT1, NT5C1A, ZMPSTE24, BMP8A, TMCO2, RLF, CAP1, HPCAL4, MFSD2A, OXCT2, BMP8B, PPIE, TRIT1, MYCNOS, MYCN, SNORA63, SNORA40

Low copy number (4):
NFIB LSAMP FFAR3 CES1P1

Gene list: GOTO
Human glioblastoma cell line. (BRENDA Tissue and Enzyme Source Ontology, BTO_0002253)
